Gene list: TG(20:3n6/18:3(9Z,12Z,15Z)/20:3n6)
Species: Homo sapiens
Database: Harmonizome dataset HMDB Metabolites of Enzymes
Link: http://www.hmdb.ca/metabolites/HMDB53929
Set type: metabolite
Association: protein-metabolite associations by manual literature curation
Measurement: association by literature curation

Genes (34):
APOA4, MOGAT2, CEL, PNPLA3, CETP, PLB1, LIPG, CPT1B, APOA1, CPT1A, MOGAT3, MGLL, CES1, PNLIPRP2, PNLIPRP1, APOE, LIPF, MOGAT1, APOC3, LPL, CD36, DGAT1, LIPA, LIPC, MTTP,
PNLIP, P4HB, LIPE, SLC27A1, DGAT2, PNPLA4, CPT2, APOA5, APOB
